NFX1 (nuclear transcription factor, X-box binding 1)
Homo sapiens, ChEA3 tissue library, urinary

Content: genes co-expressed with the factor in samples of this tissue

Co-expressed genes (300):
ZC3H11D, FRK, INTU, NOPCHAP1, CYB5R4, ERVW-1, CFAP69, ALG11, CCDC125, SCART1, MTRFR, FAM241A, NXNL2, ZSCAN30, ATP9B, KYNU, LCLAT1, AKR1B15, ASTN2, SHISA9, RPAP2, DDHD1, SPATA6L, FAM228B, AL023806.1,
CCDC122, SRD5A1, CCDC169, STK33, B4GALNT2, SZT2, ADAM32, ZNF670-ZNF695, CCDC144A, TEX9, SLFN12L, C4BPB, ZNF471, TIGD1, FGF13, TPH2, KIAA1328, KPNA5, ZNF37BP, MIPOL1, UNC80, PRDM7, WDPCP, EPPIN, RP1-76C18.1,
POU5F2, EFHC1, TCAF2, CYB5R5, INO80C, ODF2L, EFCAB3, ADAMTSL3, GSTO2, ZNF562, SULT1B1, TMC2, IGFL4, ZNF480, ALPK1, CCDC30, GADL1, PGBD2, KCNV1, TRAPPC3L, AC008072.1, FBXO15, AC073333.1, ANKRD20A19P, ZNF37A,
AP002962.1, TMEM212, RP11-47I22.4, ZNF519, KLRD1, ZDHHC15, ASB3, EFCAB6, TECRL, MYLK3, PARP15, CCDC90B, SHC4, SLC22A25, RP11-484L7.2, NEDD4, LCN15, HTRA4, OLA1P3, RP11-124L9.2, RP11-749H20.3, ABCC9, NEGR1, CLN5, ZNF493,
HTN1, HLA-DQA1, TMEM182, PCDHA4, RP11-536C10.3, SPTLC3, RASEF, RP11-455G16.1, STK3, STK31, POC1B, FSIP2, TTC7B, CAPS2, DYNAP, GALR1, CMSS1, RDH16, ATXN3, C12orf76, PUS7L, AMN1, KIAA2012, WTIP, ZNF200,
NAPG, APOL4, MYORG, CYP46A1, ZNF780A, HTN3, CCDC83, BCAS3, ATP10B, LTO1, CTD-2554C21.2, LINC02898, POTEC, WFDC1, TPRXL, OPHN1, HELB, AC009060.1, ACSF3, AL136097.1, EFCAB5, CDKL5, CSMD3, PPIP5K2, C8orf34,
RPL3L, FNTA, CYP3A5, KCNE4, CSPG4P12, SPINK9, CTD-2311M21.2, PATE4, TRIM4, UTS2B, FAM47E, PDE6A, SFT2D2, REDIC1, ARHGAP15, CRACR2A, ABCA9, RP11-453N18.1, UGGT2, PPP5D1P, REL, CTCFL, TOGARAM2, USP33, DELEC1,
SOD2, VNN3P, ADGB, DLEU1, KCNB1, TBC1D8B, ZNF333, VPS13B, ZNF429, ARHGEF9, TEX35, RP11-10O17.1, HNRNPA1P54, ASB4, DNAJC10, CRYBB2P1, PEAK1, KLF8, EYS, PGM5P2, CHRM5, RGSL1, TTC34, RP11-169L17.3, RNASEL,
ZNF280D, IQCF3, GOLGA2P5, LHFPL5, RP5-1000K24.2, ZNF470, SERPINA10, CFLAR, WHAMMP3, METTL8, RP11-15J10.8, WHAMMP2, DNHD1, FTO, CSTPP1, ZNF788P, MAB21L3, ZNF585A, C12orf60, TBC1D32, ZNF426, PRDM5, GVQW1, POFUT3, GCSAML,
REXO1L1P, ZNF611, RP11-9J18.1, TFPI, FER, CASP10, NWD1, LDHAL6CP, ALG9, RP11-308D16.2, SDCCAG8, ZFYVE26, TRIM66, ACOT11, GLB1L3, FAM186A, RP11-1023L17.2, ZNF506, NPAP1, RP11-74M13.4, ZNF571, FCRL5, ZNF717, TRABD2A, ANKMY1,
TPM3P9, RP11-619A10.1, ASCC1, MLANA, HLA-L, CECR7, CA5B, CFAP92, CHP2, XAF1, CEP43, TBCK, RABGAP1L, SSBP2, POU2AF1, SPDYE10, AC000367.1, SPATA31G1, B3GAT1, POLR2J2, NBPF9, LINS1, TBC1D29P, MRPS5, RP11-188C12.2,
RUFY2, ZNF430, ADCY2, ADGRE2, CATSPERB, DNAH11, GK5, COA1, DNAH3, NAV3, TACC2, ZFP14, DPY19L2P2, GLIPR1L2, ZNF736, OPRM1, ST8SIA1, RP11-646I6.3, FAM135B, KIR3DX1, ALOX12P2, NUBPL, BEND6, CIITA, TMEM236
